# autosomal

Organism: Homo sapiens
Source: Harmonizome dataset Phosphosite Textmining Biological Term Annotations
Set type: biological term
Association: protein-biological term associations by occurrence of biological term in abstracts of publications describing phosphosite on protein
Measurement: association by text-mining

Genes (63):
- PKD1 (polycystin 1, transient receptor potential channel interacting)
- CHEK1 (checkpoint kinase 1)
- EPOR (erythropoietin receptor)
- BEST1 (bestrophin 1)
- STAT1 (signal transducer and activator of transcription 1)
- BAD (BCL2 associated agonist of cell death)
- TRIM28 (tripartite motif containing 28)
- PSEN2 (presenilin 2)
- TUBB4A (tubulin beta 4A class IVa)
- TRPC6 (transient receptor potential cation channel subfamily C member 6)
- CASR (calcium sensing receptor)
- TP53 (tumor protein p53)
- EPM2A (EPM2A glucan phosphatase, laforin)
- SMC1A (structural maintenance of chromosomes 1A)
- FANCD2 (FA complementation group D2)
- TUBB4B (tubulin beta 4B class IVb)
- CDK1 (cyclin dependent kinase 1)
- PINK1 (PTEN induced kinase 1)
- PRKN (parkin RBR E3 ubiquitin protein ligase)
- CREB1 (cAMP responsive element binding protein 1)
- RPS6KB1 (ribosomal protein S6 kinase B1)
- RAF1 (Raf-1 proto-oncogene, serine/threonine kinase)
- AKT1 (AKT serine/threonine kinase 1)
- STAR (steroidogenic acute regulatory protein)
- STK11 (serine/threonine kinase 11)
- POLR2A (RNA polymerase II subunit A)
- PSEN1 (presenilin 1)
- BLM (BLM RecQ like helicase)
- SLC12A1 (solute carrier family 12 member 1)
- NBN (nibrin)
- NEDD4L (NEDD4 like E3 ubiquitin protein ligase)
- ATXN1 (ataxin 1)
- TUBB (tubulin beta class I)
- RPS6 (ribosomal protein S6)
- APTX (aprataxin)
- LDLRAP1 (low density lipoprotein receptor adaptor protein 1)
- TUBB2B (tubulin beta 2B class IIb)
- G6PC1 (glucose-6-phosphatase catalytic subunit 1)
- H2AX (H2A.X variant histone)
- TSC1 (TSC complex subunit 1)
- TSC2 (TSC complex subunit 2)
- PRPF3 (pre-mRNA processing factor 3)
- HTRA2 (HtrA serine peptidase 2)
- ABL1 (ABL proto-oncogene 1, non-receptor tyrosine kinase)
- TUBB3 (tubulin beta 3 class III)
- PRKCG (protein kinase C gamma)
- NRL (neural retina leucine zipper)
- CDC27 (cell division cycle 27)
- ATXN10 (ataxin 10)
- JUN (Jun proto-oncogene, AP-1 transcription factor subunit)
- FANCG (FA complementation group G)
- LMNA (lamin A/C)
- JUND (JunD proto-oncogene, AP-1 transcription factor subunit)
- SLC4A1 (solute carrier family 4 member 1 (Diego blood group))
- LRRK2 (leucine rich repeat kinase 2)
- RET (ret proto-oncogene)
- STAT3 (signal transducer and activator of transcription 3)
- MAPT (microtubule associated protein tau)
- SNCA (synuclein alpha)
- EIF4EBP1 (eukaryotic translation initiation factor 4E binding protein 1)
- PKD2 (polycystin 2, transient receptor potential cation channel)
- PER2 (period circadian regulator 2)
- KCNQ2 (potassium voltage-gated channel subfamily Q member 2)
